Phenotype: abnormal neuronal migration
Species: Mus musculus
Database: Mouse Genome Informatics, Mammalian Phenotype annotations of single-gene genotypes
Description: any anomaly in the movement of immature neurons from germinal zones to specific positions where they will reside as they mature
Identifier: MP:0006009
Parent terms: is a abnormal cell migration; is a abnormal neuron physiology
Child terms with annotated genes: abnormal cerebellar granule cell migration (13); abnormal Purkinje cell migration (4); impaired neuronal migration (18); enhanced neuronal migration (3); abnormal neuronal precursor cell migration (4)

Genes whose perturbation gives this phenotype (80):
- Efna5 (ephrin A5): Efna5<tm1Wrst>/Efna5<tm1Wrst> PMID:12417660
- Flrt2 (fibronectin leucine rich transmembrane protein 2): Flrt2<tm1.1Kln>/Flrt2<tm1.1Kln> PMID:21673655
- Fbxo41 (F-box protein 41): Fbxo41<tm1(KOMP)Vlcg>/Fbxo41<tm1(KOMP)Vlcg> PMID:26063905
- Trp53bp2 (transformation related protein 53 binding protein 2): Trp53bp2<tm1Xlu>/Trp53bp2<tm1Xlu> PMID:20619750
- Lmnb2 (lamin B2): Lmnb2<tm1Ccof>/Lmnb2<tm1Ccof> PMID:20145110; Lmnb2<tm1Yxz>/Lmnb2<tm1Yxz> PMID:22116031
- Cntnap2 (contactin associated protein-like 2): Cntnap2<tm1Pele>/Cntnap2<tm1Pele> PMID:21962519
- Sema3f (sema domain, immunoglobulin domain (Ig), short basic domain, secreted, (semaphorin) 3F): Sema3f<tm1Atai>/Sema3f<tm1Atai> PMID:18434520
- Zfp503 (zinc finger protein 503): Zfp503<tm1.1Lif>/Zfp503<tm1.1Lif> PMID:32170006
- Wdfy3 (WD repeat and FYVE domain containing 3): Wdfy3<disc>/Wdfy3<disc> PMID:25198012; Wdfy3<tm1a(KOMP)Mbp>/Wdfy3<tm1a(KOMP)Mbp> PMID:25198012
- Fgf13 (fibroblast growth factor 13): Fgf13<em1Xuzh>/Y PMID:34184986
- Pak4 (p21 (RAC1) activated kinase 4): Pak4<tm1Amin>/Pak4<tm1Amin> PMID:14517283
- Cckar (cholecystokinin A receptor): Cckar<tm1Kpn>/Cckar<tm1Kpn> PMID:15152034
- Ncald (neurocalcin delta): Ncald<tm1.1(KOMP)Vlcg>/Ncald<tm1.1(KOMP)Vlcg> PMID:30853885
- Manf (mesencephalic astrocyte-derived neurotrophic factor): Manf<tm1a(KOMP)Wtsi>/Manf<tm1a(KOMP)Wtsi> PMID:29082311
- Dync1h1 (dynein cytoplasmic 1 heavy chain 1): Dync1h1<tm1.1Ics>/Dync1h1<+> PMID:36933672
- Egr2 (early growth response 2): Egr2<tm1.1Jchn>/Egr2<tm1Pch> PMID:12575949
- Lmnb1 (lamin B1): Lmnb1<tm1Yxz>/Lmnb1<tm1Yxz> PMID:22116031
- Pex7 (peroxisomal biogenesis factor 7): Pex7<tm1Rjaw>/Pex7<tm1Rjaw> PMID:12915479
- Fktn (fukutin): Fktn<tm1Ttd>/Fktn<tm2(FCMD)Ttd> PMID:19017726
- Apc2 (APC regulator of WNT signaling pathway 2): Apc2<tm1Mno>/Apc2<tm1Mno> PMID:22573669
- Pcdh19 (protocadherin 19): Pcdh19<tm1Tac>/Pcdh19<tm1Tac> PMID:27240640; Pcdh19<tm1Tac>/Y PMID:27240640
- Sox1 (SRY (sex determining region Y)-box 1): Sox1<tm1Vep>/Sox1<tm2Vep> PMID:15882093
- Neurog2 (neurogenin 2): Neurog2<tm5(Neurog2)Fgu>/Neurog2<tm5(Neurog2)Fgu> PMID:16705040; Neurog2<tm4Fgu>/Neurog2<tm4Fgu> PMID:18448566
- Cdkn2c (cyclin dependent kinase inhibitor 2C): Cdkn2c<tm1Bbd>/Cdkn2c<tm1Bbd> PMID:16260494
- Lhx6 (LIM homeobox protein 6): Lhx6<tm2Vpa>/Lhx6<tm2Vpa> PMID:17376969
- Lrp8 (low density lipoprotein receptor-related protein 8, apolipoprotein e receptor): Lrp8<tm1Her>/Lrp8<tm1Her> PMID:17174920; Lrp8<tm4Her>/Lrp8<tm4Her> PMID:17174920; Lrp8<tm5Her>/Lrp8<tm5Her> PMID:17174920
- Unc5d (unc-5 netrin receptor D): Unc5d<tm1Kln>/Unc5d<tm1Kln> PMID:21673655
- B4gat1 (beta-1,4-glucuronyltransferase 1): B4gat1<m1Ddg>/B4gat1<tm1(KOMP)Vlcg> PMID:23217742
- Plxnc1 (plexin C1): Plxnc1<tm1Alk>/Plxnc1<tm1Alk> PMID:17356169
- Fezf1 (Fez family zinc finger 1): Fezf1<tm1Hibi>/Fezf1<tm1Hibi> PMID:16540508
- Strada (STE20-related kinase adaptor alpha): Strada<em1Pbcr>/Strada<em1Pbcr> PMID:32457579
- Sdccag8 (serologically defined colon cancer antigen 8): Sdccag8<tm1e(EUCOMM)Wtsi>/Sdccag8<tm1e(EUCOMM)Wtsi> PMID:25088364
- Lmx1a (LIM homeobox transcription factor 1 alpha): Lmx1a<dr-J>/Lmx1a<dr-J> PMID:1638738
- Pafah1b1 (platelet-activating factor acetylhydrolase, isoform 1b, subunit 1): Pafah1b1<tm1Awb>/Pafah1b1<+> PMID:16107726
- Mapk8ip3 (mitogen-activated protein kinase 8 interacting protein 3): Mapk8ip3<tm1Plhn>/Mapk8ip3<tm1Plhn> PMID:15572149
- Mdga1 (MAM domain containing glycosylphosphatidylinositol anchor 1): Mdga1<tm1.1Tymo>/Mdga1<tm1.1Tymo> PMID:21104742
- Ntrk2 (neurotrophic tyrosine kinase, receptor, type 2): Ntrk2<tm2.1Mini>/Ntrk2<tm2.1Mini> PMID:15372074
- Auts2 (autism susceptibility candidate 2): Auts2<tm1Mhos>/Auts2<tm1Mhos> PMID:25533347; Auts2<tm1Mhos>/Auts2<+> PMID:25533347; Auts2<tm1.2Mhos>/Auts2<tm1.2Mhos> PMID:25533347; 1 more
- Fgf2 (fibroblast growth factor 2): Fgf2<tm1Zllr>/Fgf2<tm1Zllr> PMID:9687490
- Nrp2 (neuropilin 2): Nrp2<tm1Mkl>/Nrp2<tm1Mkl> PMID:18434520
- Dync1li1 (dynein cytoplasmic 1 light intermediate chain 1): Dync1li1<m1Emcf>/Dync1li1<m1Emcf> PMID:21471385
- Lhx5 (LIM homeobox protein 5): Lhx5<tm1Lmgd>/Lhx5<tm1Lmgd> PMID:10325223
- Pomgnt2 (protein O-linked mannose beta 1,4-N-acetylglucosaminyltransferase 2): Pomgnt2<tm1Kkat>/Pomgnt2<tm1Kkat> PMID:24256719
- Myh10 (myosin, heavy polypeptide 10, non-muscle): Myh10<tm4Rsad>/Myh10<tm4Rsad> PMID:16481398; Myh10<tm6(Myh9/GFP)Rsad>/Myh10<tm6(Myh9/GFP)Rsad> PMID:17519229
- Zbtb18 (zinc finger and BTB domain containing 18): Zbtb18<tm2.1Haok>/Zbtb18<tm2.1Haok> PMID:23395638; Zbtb18<tm1Haok>/Zbtb18<tm1Haok> PMID:23395638
- Wdr11 (WD repeat domain 11): Wdr11<Gt(Ayu21-KBW205)Imeg>/Wdr11<Gt(Ayu21-KBW205)Imeg> PMID:29263200
- Unc5c (unc-5 netrin receptor C): Unc5c<rcm>/Unc5c<rcm> PMID:9389662
- Mboat7 (membrane bound O-acyltransferase domain containing 7): Mboat7<tm1Arai>/Mboat7<tm1Arai> PMID:23097495
- Drd2 (dopamine receptor D2): Drd2<tm1Low>/Drd2<tm1Low> PMID:17409246
- Dab1 (disabled 1): Dab1<tm1Cpr>/Dab1<tm3.1Cpr> PMID:11830577
- Reln (reelin): Reln<rl>/Reln<rl> PMID:7127145
- Ccdc141 (coiled-coil domain containing 141): Ccdc141<tm1.1Ygi>/Ccdc141<tm1.1Ygi> PMID:27737934
- Marveld1 (MARVEL (membrane-associating) domain containing 1): Marveld1<tm1.2Liy>/Marveld1<tm1.2Liy> PMID:30250269
- Fbxo45 (F-box protein 45): Fbxo45<tm1Kei>/Fbxo45<tm1Kei> PMID:19398581
- Thoc2 (THO complex 2): Thoc2<em1Gecz>/Y PMID:38331934
- Pik3r4 (phosphoinositide-3-kinase regulatory subunit 4): Pik3r4<mbe>/Pik3r4<mbe> PMID:29311744
- Camsap1 (calmodulin regulated spectrin-associated protein 1): Camsap1<tm1Wem>/Camsap1<tm1Wem> PMID:32839317
- Pak2 (p21 (RAC1) activated kinase 2): Pak2<Gt(OST104058)Lex>/Pak2<+> PMID:30134165
- Trio (triple functional domain (PTPRF interacting)): Trio<tm1Mst>/Trio<tm1Mst> PMID:11050238
- tmgc42: tmgc42/tmgc42
- Hld (hippocampal lamination defect): Hld/Hld
- Olig3 (oligodendrocyte transcription factor 3): Olig3<tm1Tre>/Olig3<tm1Tre> PMID:15769945
- Gli3 (GLI-Kruppel family member GLI3): Gli3<Pdn>/Gli3<Pdn> PMID:9232833
- Olig2 (oligodendrocyte transcription factor 2): Olig2<tm1(cre/Esr1*)Htak>/Olig2<tm1(cre/Esr1*)Htak> PMID:12121626
- Vegfa (vascular endothelial growth factor A): Vegfa<tm1Pec>/Vegfa<tm1Pec> PMID:15545635
- Pomk (protein-O-mannose kinase): Pomk<Gt(OST243203)Lex>/Pomk<Gt(OST243203)Lex> PMID:21746835
- Dgcr8 (DGCR8, microprocessor complex subunit): Dgcr8<Gt(XG058)Byg>/Dgcr8<+> PMID:24101523
- Arhgef2 (Rho/Rac guanine nucleotide exchange factor 2): Arhgef2<Gt(IST13976A8)Tigm>/Arhgef2<Gt(IST13976A8)Tigm> PMID:28453519
- Tuba1a (tubulin, alpha 1A): Tuba1a<quas>/Tuba1a<quas> PMID:31386652
- Tmem94 (transmembrane protein 94): Tmem94<em1Mcvm>/Tmem94<em1Mcvm> PMID:30526868
- Arfgef2 (ARF guanine nucleotide exchange factor 2): Arfgef2<tm1Itl>/Arfgef2<tm1Itl> PMID:22956851
- Kat6b (K(lysine) acetyltransferase 6B): Kat6b<Gt(pKC199)1Pgr>/Kat6b<Gt(pKC199)1Pgr> PMID:21804188
- Ywhaz (tyrosine 3-monooxygenase/tryptophan 5-monooxygenase activation protein, zeta polypeptide): Ywhaz<Gt(OST432062)Lex>/Ywhaz<Gt(OST432062)Lex> PMID:22124272
- Sim1 (single-minded family bHLH transcription factor 1): Sim1<tm1Jlmd>/Sim1<tm1Jlmd> PMID:17356169
- Gfra3 (glial cell line derived neurotrophic factor family receptor alpha 3): Gfra3<tm1Hmd>/Gfra3<tm1Hmd> PMID:10482239
- Arx (aristaless related homeobox): Arx<tm2Kki>/Y PMID:19605412; Arx<tm3Kki>/Y PMID:19605412; Arx<tm4Kki>/Y PMID:19605412; 1 more
- Drd1 (dopamine receptor D1): Drd1<tm1Jcd>/Drd1<tm1Jcd> PMID:17409246
- Ccser2 (coiled-coil serine rich 2): Ccser2<em1Skpk>/Ccser2<em1Skpk> PMID:36795749
- Fkrp (fukutin related protein): Fkrp<tm1Itl>/Fkrp<tm1Itl> PMID:20675713
- Pitx2 (paired-like homeodomain transcription factor 2): Pitx2<tm1.1Dmm>/Pitx2<tm2Sac> PMID:21898763

Further genes annotated to more specific terms (31):
Adgrg1, Apaf1, Ass1, Astn1, Bicd2, Cadps2, Ccdc88a, Cdkn1b, Celsr3, Cend1, Crmp1, Erbb3, Gnpat, Itga6, Kif14, Kif2a, Map3k12, Nde1, Nrp1, Pip5k1c, Plaa, Plaur, Plxna2, Plxnb2, Psen1,
Robo1, Sema4c, Skor2, Sun1, Top2b, Ywhae
